Organism: Xenopus laevis
Source: Alliance of Genome Resources disease annotations
Evidence codes: IEA electronic annotation

Associated genes (2):
- ret.S (ret proto-oncogene S homeolog): implicated via orthology, IEA based on RET (Hsa)
- ret.L (ret proto-oncogene L homeolog): implicated via orthology, IEA based on RET (Hsa)

Disease: multiple endocrine neoplasia type 2B
A multiple endocrine neoplasia characterized by medullary thyroid carcinoma, pheochromocytoma, multiple mucosal neuromas and intestinal ganglioneuromas, and often a marfanoid habitus and other skeletal abnormalities.
Identifier: DOID:10016
Synonyms: MEA 2b; MEA IIb; MEN 2b; MEN2b; MEN 3; MEN IIb
Parent terms: is a autosomal dominant disease; is a multiple endocrine neoplasia
